# BL5030 (CHD6)

Organism: Homo sapiens
Source: Harmonizome dataset NURSA Protein Complexes
Set type: protein complex
Association: protein-protein complex associations by identification of protein in complex recovered using IP-MS
Measurement: protein complex by immuno-precipitation followed by mass spectrometry

Genes (217):
ABCF3 ACTG1 ACTG2 AHNAK ALDH18A1 ANLN ANXA2 ANXA7 API5 APOL2 ARCN1 C4B CCAR2 CCT2 CCT3 CCT4 CCT5 CCT6A CCT7 CDK9 CHD6 CHD9 CKAP5 CLASP1 CLASP2
CNOT1 CNOT10 CNOT11 CNOT12 COPB1 COPS5 CSE1L CTNNA1 CTNND1 DCD DDB1 DDX17 DDX19A DDX39A DDX3Y DDX46 DERA DIAPH1 DIAPH3 DIDO1 DMAP1 DNM2 DNMBP DSP DYNC1H1
EEF1A1 EEF1A2 EFTUD2 EIF2S1 EIF4A2 EIF4A3 EIF4G1 EIF4G3 EP400 EPRS1 ESRP2 FAM161A FASN FHL3 FKBP15 FLNA GAPVD1 GATAD2A GATAD2B GCN1 GIGYF2 GTF2I GTF3C4 GTF3C5 HCFC1
HDAC1 HDAC2 HDLBP HELLS HLTF HNRNPK HNRNPU HNRNPUL1 HSP90AA1 HSP90AB1 HSP90B1 HSPA1B HSPA1L HSPA2 HSPA5 HSPA6 HSPA8 HSPB1 HSPD1 INTS1 IPO5 IPO9 IQGAP1 JUP KIF11
KIF21A KIF23 KIFC1 KPNA1 KPNB1 LMNA MAD1L1 MAGED2 MAP2K1 MAP2K2 MAP4 MATR3 MED17 MLH1 MOB1A MRGBP MRTFB MSH2 MSH6 MTA2 MYH11 MYH9 NACC1 NDRG1 NDUFAF7
NELFB NIBAN2 NIPBL NUCLEOLIN NUDC NUMA1 NUP93 PARP1 PCBP1 PCBP2 PCBP3 PDS5A PFKL PFKM PFKP PHGDH PICALM PLOD1 PLOD3 PSMC2 PSMC6 PSMD2 PTBP1 PUF60 PUM1
QSER1 RAB11A RACGAP1 RAD50 RAVER1 RFC2 RFC3 RIF1 RIPK1 RPA1 RPL19 RPLP0 RPS6KA4 RUVBL1 RUVBL2 SART1 SCAF8 SEPTIN2 SEPTIN8 SEPTIN9 SETMAR SHOC2 SMARCC2 SMC1A SMC2
SMC3 SMC4 SNRNP200 SPTBN5 STAT5B TAF6 TANC1 TARDBP TBC1D15 TBC1D20 TPR TRIM28 TRIP13 TRRAP TTK TTN TUBA1C TUBA3E TUBB TUBB2A TUBB4B TUBB6 TUBGCP5 U2AF1 UBA52
UBAP2L UBE2S UBTF USP15 USP4 VIM WAPL WDCP WRNIP1 XPO1 YJU2 YRDC YWHAE YWHAG ZBTB11 ZC3H14 ZNF219
